Organism: Dictyostelium discoideum
Source: Gene Ontology annotations
Aspect: molecular function
Evidence codes: IBA biological aspect of ancestor; IEA electronic annotation; ISS sequence or structural similarity

Genes annotated directly (6):
- cnrN (C2 tensin-type domain-containing protein): enables, IEA; IBA
- DDB_G0275865 (hypothetical protein): enables, IBA
- DDB_G0285967 (C2 tensin-type domain-containing protein): enables, IBA
- DDB_G0289979 (C2 calcium/lipid-binding region-containing protein): enables, IBA
- DDB_G0292920 (C2 tensin-type domain-containing protein): enables, IEA; IBA
- pten (3-phosphatidylinositol 3-phosphatase): enables, IEA; ISS; IBA

GO term: phosphatidylinositol-3,4,5-trisphosphate 3-phosphatase activity
Catalysis of the reaction: phosphatidylinositol-3,4,5-trisphosphate + H2O = phosphatidylinositol-4,5-bisphosphate + phosphate.
Identifier: GO:0016314
Synonyms: PI(3)P 3-phosphatase activity; PI(3,4,5)P3 3-phosphatase activity; PtdIns(3,4,5)P3 3-phosphatase activity
Parent terms: is a phosphatidylinositol trisphosphate phosphatase activity
